# TMX4

Organism: Homo sapiens
Source: Enrichr library BioPlex 2017
Set type: proteins that physically interact with the named protein or belong to its complex
Resource: http://bioplex.hms.harvard.edu/

Genes (20):
ADGRG5, ATP1B3, ATP1B4, BTN2A1, CDC50A, CDH13, CLEC2D, CSGALNACT1, CSGALNACT2, EREG, FAM234B, HSD11B1, HTR3A, IGSF8, IL27RA, IL9R, MCOLN3, TEX29, VASN, ZACN
